ETS2
Homo sapiens, miEAA, NPInter mature

microRNAs (30):
- hsa-miR-103a-2-5p
- hsa-miR-1305
- hsa-miR-138-2-3p
- hsa-miR-149-3p
- hsa-miR-15a-3p
- hsa-miR-15b-3p
- hsa-miR-16-1-3p
- hsa-miR-195-3p
- hsa-miR-205-3p
- hsa-miR-223-3p
- hsa-miR-3129-5p
- hsa-miR-3142
- hsa-miR-340-3p
- hsa-miR-369-3p
- hsa-miR-424-3p
- hsa-miR-432-3p
- hsa-miR-4330
- hsa-miR-450b-3p
- hsa-miR-492
- hsa-miR-497-3p
- hsa-miR-587
- hsa-miR-588
- hsa-miR-598-3p
- hsa-miR-607
- hsa-miR-646
- hsa-miR-654-3p
- hsa-miR-655-3p
- hsa-miR-877-3p
- hsa-miR-942-5p
- hsa-miR-96-3p
